Organism: Drosophila melanogaster
Source: FlyBase gene groups

Madf-bess domain transcription factors (MADF-BESS-TF) (3):
- stwl (stonewall)
- Adf1 (Adh transcription factor 1)
- Dlip3 (Dorsal interacting protein 3)

Madf-bess domain transcription regulators (MADF-BESS-TR) (42):
- ADD1 (ADD domain-containing protein 1)
- BEAF-32 (Boundary element-associated factor of 32kD)
- brwl (brickwall)
- CG10209 (uncharacterized protein)
- CG10904 (uncharacterized protein)
- CG10949 (uncharacterized protein)
- CG11504 (uncharacterized protein)
- CG11723 (uncharacterized protein)
- CG12155 (uncharacterized protein)
- CG12609 (uncharacterized protein)
- CG12768 (uncharacterized protein)
- CG13204 (uncharacterized protein)
- CG15601 (uncharacterized protein)
- CG30403 (uncharacterized protein)
- CG31627 (uncharacterized protein)
- CG3163 (uncharacterized protein)
- CG33017 (uncharacterized protein)
- CG34149 (uncharacterized protein)
- CG3919 (uncharacterized protein)
- CG4404 (uncharacterized protein)
- CG45071 (uncharacterized protein)
- CG5180 (uncharacterized protein)
- CG5953 (uncharacterized protein)
- CG6163 (uncharacterized protein)
- CG6276 (uncharacterized protein)
- CG6683 (uncharacterized protein)
- CG7745 (uncharacterized protein)
- CG8119 (uncharacterized protein)
- CG8281 (uncharacterized protein)
- CG8765 (uncharacterized protein)
- CG9948 (uncharacterized protein)
- Coop (Corepressor of Pangolin)
- Dyro (Dpt-YFP repressor by overexpression)
- Hmr (Hybrid male rescue)
- hng1 (hinge1)
- hng2 (hinge2)
- hng3 (hinge3)
- jigr1 (jing interacting gene regulatory 1)
- Lhr (Lethal hybrid rescue)
- Mes2 (Mesoderm-expressed 2)
- Ravus (ravus)
- Su(var)3-7 (Suppressor of variegation 3-7)

Gene group: Madf-bess domain proteins (MADF-BESS)
Identifier: FBgg0000754
Child terms with annotated genes: Madf-bess domain transcription factors (MADF-BESS-TF) (3); Madf-bess domain transcription regulators (MADF-BESS-TR) (42)
